GO term: microtubule depolymerization
Species: Canis lupus familiaris
Database: Gene Ontology annotations
Description: The removal of tubulin heterodimers from one or both ends of a microtubule.
Identifier: GO:0007019
Synonyms: microtubule disassembly; microtubule shortening
Parent terms: is a microtubule polymerization or depolymerization; is a protein depolymerization; is a supramolecular fiber organization
Child terms with annotated genes: cytoplasmic microtubule depolymerization (1); plus-end specific microtubule depolymerization (1); mitotic spindle microtubule depolymerization (1)
Aspect: biological process
Evidence codes: IBA biological aspect of ancestor; IEA electronic annotation

Genes annotated directly (1):
- STMND1 (stathmin domain containing 1): involved in, IBA

Genes annotated directly: involved in, IEA (6):
KIF24, KIF2A, KIF2B, KIF2C, NCKAP5, STMN1

Genes annotated directly: involved in, IBA; IEA (8):
- LOC119865728 (stathmin-3-like)
- NCKAP5L (NCK associated protein 5 like)
- STMN4 (stathmin 4)
- STMN3 (stathmin 3)
- KATNB1 (katanin regulatory subunit B1)
- STMN2 (stathmin 2)
- KIF18B (kinesin family member 18B)
- KIF18A (kinesin family member 18A)

Further genes annotated to more specific terms (2):
- CCSAP (centriole, cilia and spindle associated protein)
- KIF19 (kinesin family member 19)
